Disease: methylmalonic aciduria and homocystinuria type cblD
Species: Rattus norvegicus
Database: Alliance of Genome Resources disease annotations
Description: A methylmalonic aciduria that is characterized by combined homocystinuria and methylmalonic aciduria and deficiency of MCM and MS activities.
Identifier: DOID:0050716
Synonyms: cobalamin D deficiency; MAHCD; methylmalonic acidemia and homocystinuria, CblD type; METHYLMALONIC ACIDEMIA, cblH TYPE, formerly; METHYLMALONIC ACIDEMIA WITH HOMOCYSTINURIA CBLD; METHYLMALONIC ACIDURIA, cblH TYPE, formerly
Parent terms: is a Methylmalonic Aciduria and Homocystinuria
Evidence codes: IEA electronic annotation

Associated genes (1):
- Mmadhc (metabolism of cobalamin associated D): implicated via orthology, IEA based on MMADHC (Hsa)
